# MYLK3 (myosin light chain kinase 3)

Organism: Homo sapiens
Source: KEA3, prePPI library
Content: binding partners predicted by PrePPI

Interacting proteins (221):
AAK1, ABL1, ACVR1C, ACVR2B, ADPRHL1, AKT1, ALB, ALK, AMHR2, ANKK1, ASB10, ASB11, ASB15, ASB18, ATM, AURKA, AURKC, BCR, BMPR1B, BMX, BRAF, BTK, CALML3, CAMK1, CAMK1D,
CAMK2A, CAMK2B, CAMK2D, CAMK2G, CAMKV, CCNB1, CCND1, CCND3, CCNE1, CCNG1, CCNP, CDK10, CDK2, CDK4, CDK5R1, CDK6, CDKL2, CDKL4, CHUK, CIT, CNTD1, CSNK1A1L, CSNK1E, CSNK1G1, CSNK1G2,
CSNK1G3, CSNK2A1, CSNK2A2, CSNK2A3, DAPK3, DCLK1, DCLK2, DIPK1A, DIPK1B, DIPK2A, DIPK2B, DMPK, DYRK3, EFCAB6, EGFR, EIF2AK2, EP300, EPHA10, EPHA5, EPHA6, EPHA8, ERBB2, ERBB3, ERBB4, ERN2,
ESR1, FSD2, FYN, GRK1, GRK2, GRK4, GRK5, GRK7, GSK3A, GSK3B, GUCY2D, HIPK1, HIPK3, HIPK4, HSP90AA1, HSP90AB1, IGF1R, IKBKE, IRAK1, JAK1, JAK2, JAK3, KALRN, KSR1, LATS1,
LATS2, LIMK1, LMTK3, MAK, MAP3K1, MAP3K10, MAP3K11, MAP3K14, MAP3K19, MAP3K21, MAP3K3, MAP3K4, MAP3K5, MAP3K7, MAP3K8, MAP4K1, MAPK1, MAPK11, MAPK12, MAPK14, MAPK3, MAPK4, MAPK6, MAPKAPK2, MAPKAPK5,
MARK2, MAST1, MAST4, MATK, MEF2C, MINK1, MUSK, MYC, MYL10, MYLK, MYLK3, MYLK4, NEK10, NEK3, NEK4, NEK5, NEK6, NEK9, NIM1K, NPR1, NRBP2, OBSCN, OXSR1, PAK1, PAK2,
PDGFRB, PDIK1L, PDPK1, PDPK2P, PHKG1, PHKG2, PIM3, PKDCC, PKN1, PKN3, PLK1, PLK5, PNCK, POMK, PPFIA4, PPP1R27, PRKAA1, PRKACA, PRKACB, PRKACG, PRKCA, PRKCB, PRKCD, PRKCE, PRKCG,
PRKCQ, PRKCZ, PRKD1, PRKD3, PRKG1, PRKX, PRKY, PSKH1, PSKH2, PXK, RAF1, RB1, RBL1, RIOK3, RPS6KC1, RPS6KL1, SCYL1, SCYL3, SPEG, SPTAN1, SRC, SRPK2, SRPK3, STAT1, STK11,
STK25, STK32C, SYK, TEC, TGFBR1, TNK2, TNNI3K, TRIB3, TSSK1B, TSSK2, TSSK3, TSSK6, TTBK1, ULK1, ULK2, ULK3, VHL, WNK2, YWHAB, YWHAE, YWHAQ
